# retinal dystrophy, optic nerve edema, splenomegaly, anhidrosis, and migraine headache syndrome

Organism: Homo sapiens
Source: GenCC gene-disease validity submissions

Genes (1):
- ALPK1 (alpha kinase 1): strong (autosomal dominant, Ambry Genetics); strong (autosomal dominant, Labcorp Genetics (formerly Invitae)) PMID:30967659 PMID:31053777; supportive (autosomal dominant, Orphanet) PMID:30967659; strong (autosomal dominant, G2P) PMID:30967659; 2 more

Identifier: MONDO:0013999
